5-aza-2'-deoxycytidine (5-Aza-CdR) + Doxorubicin
Homo sapiens, miEAA, SM2miR mature

microRNAs (1):
hsa-miR-145-5p
